PLXNB3 (Homo sapiens): relations recorded in curated interaction databases

PLXNB3 interacts with ARHGEF11 (IntAct/BioGRID/HPRD) [PMID 12123608, 12183458, 12421765]; BTBD3 (IntAct/BioGRID/HPRD) [PMID 12421765]; CUL7 (IntAct/BioGRID/HPRD) [PMID 12421765]; CUL9 (IntAct/HPRD) [PMID 12421765]; DSCR9 (IntAct) [PMID 35914814]; FSCN1 (IntAct) [PMID 21706053]; HSPA13 (IntAct) [PMID 35914814]; MAGI2 (IntAct/BioGRID/HPRD) [PMID 12421765]; MAGI3 (IntAct/BioGRID/HPRD) [PMID 12421765]; MET (IntAct) [PMID 15184888]; MST1R (IntAct) [PMID 15184888]; RIT2 (HPRD) [PMID 16122393]; RNF123 (BioGRID) [PMID 29676528]; SEMA4A (IntAct) [PMID 17318185]; SPOCK2 (IntAct/BioGRID/HPRD) [PMID 12421765].